Organism: Homo sapiens
Source: Harmonizome
Phenotype-causing gene mutations of human phenotypes from disease knowledgebases

BSND (global glomerulosclerosis; Complete and diffuse scarring of glomerulus. (Human Phenotype Ontology, HP_0004737))
KLHDC8B, MYD88 (polyclonal elevation of igm)
COL11A1, LIFR (broad ischia; Increased width of the ischium, which forms the lower and back part of the hip bone. (Human Phenotype Ontology, HP_0100865))
BDNF (bulimia; A form of anomalous eating behavior characterized by binge eating is followed by self-induced vomiting or other compensatory behavior intended to prevent weight gain (purging, fasting or exercising or a combination of these). (Human Phenotype Ontology, HP_0100739))
AGXT, GRHPR, HOGA1, PEX1 (hyperoxaluria; Increased excretion of oxalates in the urine. (Human Phenotype Ontology, HP_0003159))
SELENON (limited neck flexion)
PDHA1, SMOC1 (flared nostrils)
COL3A1, SOX18, TNXB (vaginal hernia; The presence of a hernia of the vagina. (Human Phenotype Ontology, HP_0100672))
SDHAF2, SDHD (vagal paraganglioma)
ACE, AGT, AGTR1, REN (renotubular dysgenesis; A developmental defect characterized by absence or poor development of proximal renal tubules. (Human Phenotype Ontology, HP_0008660))
INPP5E (hemifacial spasm; A segmental myoclonus of muscles innervated by the facial nerve. (Human Phenotype Ontology, HP_0010828))
DMPK, DNMT1, HCRT, MOG, POMT1 (excessive daytime sleepiness)
HDAC4, MPV17, NGF, NTRK1, SCN11A, SCN9A (pain insensitivity; Inability to perceive painful stimuli. (Human Phenotype Ontology, HP_0007021))
COL2A1, FGFR3, INPPL1, PCYT1A (severe platyspondyly)
PHEX (flattening of the talar dome)
PHEX (enthesitis)
BTK, IL10RA, PSTPIP1 (pyoderma; Pyoderma is a skin infectious disease where the infection is pyogenic causing the formation of pus. (Human Disease Ontology, DOID_4223))
ATIC, FGFR2 (fused labia minora; Fusion of the labia minora as a result of labial adhesions resulting in vaginal obstruction. (Human Phenotype Ontology, HP_0000063))
AIP, AKT1, PIK3CA, PTEN, TSC1, TSC2 (macrodactyly; Significant increase in the length and girth of most or all of a digit compared to its contralateral digit (if unaffected) or compared to what would be expected for age/body build. The increased girth is accompanied by an increase in the dorso-ventral dimension AND the lateral dimension of the digit. (Human Phenotype Ontology, HP_0004099))
COG1, SC5D, SOX2 (butterfly vertebrae; In the orthopedic and radiological literature, sagittally cleft vertebra is generally known as a butterfly vertebra. (Human Phenotype Ontology, HP_0003316))
SLC26A2 (dumbbell-shaped femur; The femur is shortened and displays flaring (widening) of the metaphyses. (Human Phenotype Ontology, HP_0006375))
CTDP1, DLX3, HBB, NBN (malar prominence; Prominence of the malar process of the maxilla and infraorbital area appreciated in profile and from in front of the face. (Human Phenotype Ontology, HP_0010620))
CYP4V2 (progressive night blindness)
MGP (cartilaginous ossification of larynx; Ossification affecting the set of cartilages of larynx. (Human Phenotype Ontology, HP_0008747))
NME8 (shortened outer dynein arms)
HOXD13 (enlarged proximal interphalangeal joints)
DHODH (midgut malrotation)
G6PD, PKLR, RHAG, UGT1A1 (unconjugated hyperbilirubinemia; An increased amount of unconjugated (indirect) bilurubin in the blood. (Human Phenotype Ontology, HP_0008282))
IHH, PRG4 (flattened metatarsal heads; Abnormally flat shape of the heads of the metatarsal bones. (Human Phenotype Ontology, HP_0005194))
COL6A2, GDF6, LMNA, MEOX1, NOG, SELENON (limitation of neck motion)

Collection: HPO Gene-Disease Associations
